# Leukemia_Yeoh02_01genes_E2A-PBX1

Organism: Homo sapiens
Source: GeneSigDB
Tissue: Leukemia
Study organism: Human
Platform: affy_HG-U95Av2
Source paper: PMID 12086872, Table12b1

Table 12b. Genes selected by CFS: E2A-PBX1

Genes (1):
- PBX1 (PBX homeobox 1)
